Organism: Rattus norvegicus
Source: Gene Ontology annotations
Aspect: cellular component
Evidence codes: ISO sequence orthology; ISS sequence or structural similarity

Genes annotated directly (1):
- Gmppa: part of, ISS; ISO

GO term: GDP-mannose pyrophosphorylase complex
A protein complex capable of catalyzing the reaction of GTP and mannose-1-phosphate to form GDP-mannose. The complex is a homodimer in most bacteria and a heterodimer in most eukaryotes. In humans, it is composed of a catalytic beta subunit (GMPPB) and a regulatory alpha subunit (GMPPA).
Identifier: GO:0120508
Synonyms: GMPPA-GMPPB complex
Parent terms: is a transferase complex, transferring phosphorus-containing groups
